GO0047485 protein n terminus binding
Mus musculus, miEAA, miRWalk GO mature

microRNAs (32):
- mmu-let-7b-5p
- mmu-miR-124-3p
- mmu-miR-125b-5p
- mmu-mir-132
- mmu-miR-132-3p
- mmu-miR-136-5p
- mmu-miR-146a-5p
- mmu-miR-149-5p
- mmu-miR-155-5p
- mmu-miR-15a-5p
- mmu-miR-17-5p
- mmu-miR-181a-5p
- mmu-miR-190a-5p
- mmu-miR-19b-3p
- mmu-miR-1a-3p
- mmu-miR-21a-5p
- mmu-miR-223-3p
- mmu-miR-24-3p
- mmu-miR-26a-5p
- mmu-miR-297a-5p
- mmu-miR-301a-3p
- mmu-miR-301b-3p
- mmu-miR-30e-5p
- mmu-miR-324-3p
- mmu-miR-340-5p
- mmu-miR-34b-5p
- mmu-miR-362-5p
- mmu-miR-425-5p
- mmu-miR-541-5p
- mmu-miR-758-3p
- mmu-miR-7b-5p
- mmu-miR-9-5p
